Organism: Homo sapiens
Source: Human Phenotype Ontology gene annotations

Genes with this phenotype in their diseases (1):
- MAP3K20 (mitogen-activated protein kinase kinase kinase 20): Split-foot malformation-mesoaxial polydactyly syndrome (ORPHA:488232, frequent)

Phenotype: Second ray metatarsophalangeal synostosis
Congenital fusion of the second metatarsal bone with the proximal phalanx of the second toe.
Identifier: HP:0100483
Synonyms: Fused innermost bone of 2nd toe with the 2nd long bone of foot
Parent terms: is a Metatarsal synostosis
